Organism: Danio rerio
Source: Gene Ontology annotations
Aspect: biological process
Evidence codes: IGI genetic interaction; IMP mutant phenotype

Genes annotated directly (1):
- ccbe1 (collagen and calcium binding EGF domains 1): acts upstream of or within, IGI with ZFIN:ZDB-GENO-141013-2 PMID:24523457; IMP PMID:24523457

GO term: venous endothelial cell migration involved in lymph vessel development
The orderly movement of venous endothelial cells out of the veins giving rise to the precursors of lymphatic endothelial cells.
Identifier: GO:0060855
Parent terms: is a blood vessel endothelial cell migration; part of lymph vessel development
